Organism: Mus musculus
Source: Gene Ontology annotations
Aspect: biological process
Evidence codes: IDA direct assay; IMP mutant phenotype

Genes annotated directly (4):
- Pfkfb1 (6-phosphofructo-2-kinase/fructose-2,6-biphosphatase 1): involved in, IMP PMID:15331593
- Ppp2ca (protein phosphatase 2 (formerly 2A), catalytic subunit, alpha isoform): involved in, IMP (negatively regulates glycolytic process through fructose-6-phosphate) PMID:32192773
- Prkaca (protein kinase, cAMP dependent, catalytic, alpha): involved in, IDA PMID:23292513
- Slc4a1 (solute carrier family 4 (anion exchanger), member 1): acts upstream of or within, IMP PMID:18698006

GO term: negative regulation of glycolytic process through fructose-6-phosphate
Any process that stops, prevents or reduces the frequency, rate or extent of glycolytic process through fructose-6-phosphate.
Identifier: GO:1904539
Synonyms: down regulation of glycolysis through fructose-6-phosphate; down regulation of glycolytic process through fructose-6-phosphate; down-regulation of glycolysis through fructose-6-phosphate; down-regulation of glycolytic process through fructose-6-phosphate; downregulation of glycolysis through fructose-6-phosphate; downregulation of glycolytic process through fructose-6-phosphate
Parent terms: is a negative regulation of glycolytic process
Regulates: negatively regulates glycolytic process through fructose-6-phosphate
